Organism: Xenopus tropicalis
Source: Alliance of Genome Resources disease annotations
Evidence codes: IEA electronic annotation

Associated genes (3):
- fip1l1 (factor interacting with PAPOLA and CPSF1): implicated via orthology, IEA based on FIP1L1 (Hsa)
- f5 (coagulation factor V (proaccelerin, labile factor)): implicated via orthology, IEA based on F5 (Hsa)
- pdgfra (platelet derived growth factor receptor alpha): implicated via orthology, IEA based on PDGFRA (Hsa)

Further genes annotated to more specific terms (4):
- cxcl9 (C-X-C motif chemokine ligand 9)
- il10 (interleukin 10)
- adam33 (ADAM metallopeptidase domain 33)
- cxcl10 (C-X-C motif chemokine ligand 10)

Disease: hypereosinophilic syndrome
A leukocyte disease that is characterized by high numbers of eosinophils which over time enter various tissues, eventually damaging organs.
Identifier: DOID:999
Synonyms: eosinophilic leukemia; Eosinophilic Leukemias; eosinophilic leukocytosis; HES; Hypereosinophilic Syndromes; Loeffler's endocarditis
Parent terms: is a syndrome; is a Eosinophilia
Child terms with annotated genes: pulmonary eosinophilia (4)
